FEZF2 (FEZ family zinc finger 2)
Homo sapiens, ChEA3 tissue library, pancreas

Content: genes co-expressed with the factor in samples of this tissue

Co-expressed genes (300):
AC078974.2, IGHV1-14, RP11-395E19.4, OR4A47, MRPL42P3, PRDX4P1, TMEM132E, MMP3, RP11-589M2.1, RP11-292K15.1, IL17A, FOXB2, ZFHX3, RP11-143E21.1, IGHV1OR16-3, OR7D1P, OC90, ANKRD30BL, RP5-1053E7.2, SNRPCP17, OR51I2, VTA1P2, IRS4, NTAN1P3, OR11M1P,
OR51A10P, SIAE, GU182351.6, STUM, SFPQ, RP6-24A23.6, OR52D1, RP11-430C1.2, SPANXA1, SPANXA2, CTC-295J13.3, RP11-108A14.2, DNAJC2, OR10N1P, AC002127.2, PAGE1, RP1-107N3.1, XAGE2, FOLR1, DUX4L20, DUX4L22, DUX4L23, DUX4L24, CDC27P1, SPINK13,
AC104389.31, AC083875.2, ALPI, RP3-406C18.1, RP11-248E9.4, KRT43P, PASD1, FOXN1, GAGE12H, CT45A3, PRG3, NBPF6, CT45A10, ATP4A, IL6, HOXD13, RTL3, ST13P11, TBK1, RP11-203P23.2, C7orf33, RBM15, RP11-777B9.5, AC007064.25, TDGP1,
HECW1, DEFT1P2, YBX1, RP1-142F18.2, NUCLEOLIN, AKAP8, OR13K1P, RP11-339F13.2, RUNX1, RP11-299H22.4, REN, VHLL, SKOR2, MEDAG, MATR3, RP11-641D5.1, SERBP1, IFNWP15, GH1, OR51K1P, SETD1A, DDX21, OR11H13P, ALPL, AC104843.3,
ABCA4, DCAF8L2, ZFR, WDR43, PRPF40A, HK2P1, RP11-298A10.2, LRRC15, PZP, DUX4L25, RPL26, PDAP1, HUS1B, GATAD2A, CTD-2516K3.3, RP11-15H20.2, BCAP31P2, MZB1, POLA1, SNRPGP2, TCF7, RP11-819M15.2, GNL2, RP11-548K12.13, SCAF8,
NDUFV3, HNRNPDL, RP11-201O14.2, CT45A5, H2AC19, RASD2, AC009299.5, RP11-77K12.1, SETP14, OGFRL1, RPL24P7, PTP4A2, AC021021.1, FAM90A23, BICD1P1, CCNHP1, AC009302.2, REXO1L2P, CCN5, AP005901.1, RP11-427G18.1, MED26, DNAJC21, SLC6A12, PCDH8P1,
OGN, GSG1L, TUBB1P2, RP11-3J10.7, H3C2, EBF3, CDC27P3, DUX4L18, RPL17P22, THRAP3, MTATP6P29, RP11-261B23.1, H2AC20, PPP1R26P5, CDC27, DUX4L8, PKNOX2, LOC102723475, DDX50P2, CHCHD4P5, HOXA9, CDY17P, ACKR5, OR51Q1, RP11-673C5.1,
CSPG4P4Y, RP11-77O7.1, DRD5P2, MRPL50P1, SAPCD2P4, RP11-358N4.3, ABHD17AP7, RP11-137J7.3, H2AC4, CCDC15, NRROS, CDK12, FAM90A24, TLE3, IGHV3-35, AC013444.1, BZW1P2, USP17L14P, SAFB, DIS3, CSRNP1, DUX4L19, OR51I1, DIS3L2P1, AC007919.18,
ZPR1, CHML, KNCN, ANP32B, FOXN4, AFF3, ARMC10P1, SMCHD1, WBP11, RP4-560B9.4, GINS4, DUX4L16, UBL4B, TAF4B, RAB27B, AC007322.7, DNTTIP2, APOBEC3G, RP11-681N23.1, POTEB3, RP1-154J13.2, KCNJ12, CHMP4B, ELOA3P, RBM17P3,
SLC38A9, SLC25A40, SNRPEP4, SET, TWF1P1, OR51J1, FEM1AP4, PCNAP4, CEBPZ, CLSPN, IRGC, URI1, KLF11, SEMA6B, SLC25A24P1, GOLGA8DP, FAM90A10, AC013439.4, ELOA2, BRPF1, CICP19, BCRP2, OR13H1, RP11-24M17.5, POU4F1,
ME2, BEND4, RP11-294C11.9, GPSM2, GPR31, SMC1A, RP11-321A17.3, KLF9, ATOH8, DUX4L17, TLX2, RP3-511B24.5, CLEC18C, LMNTD1, RP11-213G2.1, RP11-546B8.6, RP11-56P9.10, USP17L9P, POU4F3, ANHX, SYNCRIP, OPA1, GRAMD4P1, SMN2, WNT10B,
RPL19, RP11-397G5.2, ZFPM2, RP11-618P17.4, AP000936.1, BTF3L4P3, RNF138, HECA, H2AC16, RP11-448N11.3, FAM197Y8, RNY4P13, TSPY3, AC079776.4, QRICH1, H2BC18, RP11-266I3.9, SPDYE15, KIF26A, FAM90A12, RP3-406C18.2, TSPY11P, SDE2, PRY2, RP11-78H18.2
